# olfactory receptor binding

Organism: Macaca mulatta
Source: Gene Ontology annotations
Aspect: molecular function
Evidence codes: IBA biological aspect of ancestor; IEA electronic annotation

Binding to an olfactory receptor.

Genes annotated directly (2):
- RTP1 (receptor transporter protein 1): enables, IBA; IEA
- RTP2 (receptor transporter protein 2): enables, IBA; IEA

Genes annotated directly: enables, IBA (4):
REEP1, RTP3, RTP4, RTP5

Identifier: GO:0031849
Parent terms: is a G protein-coupled receptor binding
